microRNA set: Hsa circ 0046264
Species: Homo sapiens
Database: miEAA, NPInter mature

microRNAs (1):
- hsa-miR-1245a
